Organism: Rattus norvegicus
Source: Gene Ontology annotations
Aspect: biological process
Evidence codes: IEA electronic annotation; ISO sequence orthology

Genes annotated directly (1):
- Sst (somatostatin): involved in, IEA; ISO

Genes annotated directly: involved in, IEA (5):
Sstr4, Sstr1, Sstr3, Sstr5, Sstr2

GO term: somatostatin signaling pathway
A G protein-coupled receptor signaling pathway initiated by somatostatin binding to a somatostatin receptor (SSTR), and ending with the regulation of a downstream cellular process, e.g. transcription.
Identifier: GO:0038170
Synonyms: somatostatin signalling pathway; somatostatin-activated somatostatin receptor signaling pathway; somatostatin-mediated signaling pathway; somatotrophin release inhibiting factor signaling pathway; SRIF signaling pathway; SST signaling pathway
Parent terms: is a hormone-mediated signaling pathway; is a somatostatin receptor signaling pathway
